angioid streaks
Homo sapiens, Rat Genome Database disease ontology annotations

Small breaks in the elastin-filled tissue of the retina.

Identifier: DOID:13401
Synonyms: Angioid Streak
Parent terms: is a retinal disease
Evidence codes: IAGP association of genotype and phenotype

Genes annotated directly (1):
- ABCC6 (ATP binding cassette subfamily C member 6): IAGP from ClinVar PMID:10835642; IAGP from ClinVar PMID:10835643; IAGP from ClinVar PMID:10954200; 10 more
